Neonatal Sepsis
Mus musculus, Rat Genome Database disease ontology annotations

Blood infection that occurs in an infant younger than 90 days old. Early-onset sepsis is seen in the first week of life and most often appears within 24 hours of birth. Late-onset occurs after 1 week and before 3 months of age.

Identifier: DOID:9001934
Synonyms: Neonatal Early-Onset Sepses; Neonatal Early Onset Sepsis; Neonatal Late-Onset Sepses; Neonatal Late Onset Sepsis; Neonatal Sepses
Parent terms: is a Infant, Newborn, Diseases; is a Sepsis
Evidence codes: IEP expression pattern; ISO sequence orthology

Genes annotated directly (12):
- Rnaseh2a (ribonuclease H2, large subunit): ISO from ClinVar PMID:21454563
- Kmt2d (lysine (K)-specific methyltransferase 2D): ISO from ClinVar PMID:21280141
- Gnas (GNAS complex locus): ISO from ClinVar PMID:21525160
- Pla2g2a (phospholipase A2, group IIA (platelets, synovial fluid)): susceptibility, ISO PMID:20463618
- Magel2 (MAGE family member L2): ISO from ClinVar PMID:25473036
- Il27 (interleukin 27): IEP PMID:31818960; ISO PMID:22766719
- Col4a5 (collagen, type IV, alpha 5): ISO from ClinVar PMID:10094548
- Crp (C-reactive protein, pentraxin-related): treatment, ISO PMID:15645239
- Crebbp (CREB binding protein): ISO from ClinVar PMID:25741868
- Tubb3 (tubulin, beta 3 class III): ISO from ClinVar PMID:25741868
- Hfe (homeostatic iron regulator): ISO from ClinVar PMID:25741868
- Camp (cathelicidin antimicrobial peptide): ameliorates, ISO PMID:15645239
